Organism: Homo sapiens
Source: Probes & Drugs

Targets (4):
- MAPT (microtubule associated protein tau): biochemical pActivity 5.55
- MAPK1 (mitogen-activated protein kinase 1): biochemical pActivity 5.9
- PDE10A (phosphodiesterase 10A): biochemical pActivity 9.24
- ALDH1A1 (aldehyde dehydrogenase 1 family member A1): biochemical pActivity 4.4

Compound: PD233888
